GO term: 'de novo' UMP biosynthetic process
Species: Bos taurus
Database: Gene Ontology annotations
Description: The chemical reactions and pathways resulting in the formation of UMP, uridine monophosphate, starting with the synthesis of (S)-dihydroorotate from bicarbonate; UMP biosynthesis may either occur via reduction by quinone, NAD+ or oxygen.
Identifier: GO:0044205
Synonyms: 'de novo' UMP biosynthesis
Parent terms: is a UMP biosynthetic process
Aspect: biological process
Evidence codes: IEA electronic annotation

Genes annotated directly (3):
- CAD (carbamoyl-phosphate synthetase 2, aspartate transcarbamylase, and dihydroorotase): involved in, IEA
- DHODH (dihydroorotate dehydrogenase (quinone)): involved in, IEA
- UMPS (uridine monophosphate synthetase): involved in, IEA
